PIM1
Homo sapiens, miEAA, TransmiR Transcription factors precursor

microRNAs (6):
hsa-mir-17 hsa-mir-18a hsa-mir-19a hsa-mir-19b-1 hsa-mir-20a hsa-mir-92a-1
